complex cortical dysplasia with other brain malformations 3
Drosophila melanogaster, Alliance of Genome Resources disease annotations

A complex cortical dysplasia with other brain malformations that has material basis in autosomal dominant inheritance of heterozygous mutation in the kinesin family member 2A (KIF2A) gene on chromosome 5q12.

Identifier: DOID:0090134
Synonyms: CDCBM3
Parent terms: is a autosomal dominant disease; is a complex cortical dysplasia with other brain malformations
Evidence codes: IEA electronic annotation

Associated genes (1):
- Klp10A (Kinesin-like protein at 10A): implicated via orthology, IEA based on KIF2A (Hsa)
